# L5/6 near-projecting glutamatergic neuron, allen brain

Organism: Homo sapiens
Source: Human Reference Atlas ASCT+B tables
Organ: allen brain

Gene markers (10):
- AC006296.3
- AC009081.2
- AC022655.1
- AC080079.2
- ADGRG6 (adhesion G protein-coupled receptor G6)
- HMGA2 (high mobility group AT-hook 2)
- HTR2C (5-hydroxytryptamine receptor 2C)
- IFNG-AS1 (IFNG regulatory antisense RNA 1)
- LMNTD1 (lamin tail domain containing 1)
- SPATA22 (spermatogenesis associated 22)
